TWIK-related spinal cord potassium channel (TRESK)
Therapeutic Target Database, literature-reported target

Gene: KCNK18
Synonyms: TWIK-related individual potassium channel; TRIK; TRESK; Potassium channel subfamily K member 18
Function: Outward rectifying potassium channel. Produces rapidly activating outward rectifier K(+) currents. May function as background potassium channel that sets the resting membrane potential. Channel activity is directly activated by calcium signal. Activated by the G(q)-protein coupled receptor pathway. The calcium signal robustly activates the channel via calcineurin, whereas the anchoring of 14-3-3/YWHAH interferes with the return of the current to the resting state after activation. Inhibited also by arachidonic acid and other naturally occurring unsaturated free fatty acids. Channel activity is also enhanced by volatile anesthetics, such as isoflurane. Appears to be the primary target of hydroxy-alpha-sanshool, an ingredient of Schezuan pepper. May be involved in the somatosensory function with special respect to pain sensation (By similarity).

Drugs by highest clinical status
Investigative: Calcineurin (activator)
